cytosolic large ribosomal subunit
Nakaseomyces glabratus CBS 138, Gene Ontology annotations

The large subunit of a ribosome located in the cytosol.

Identifier: GO:0022625
Parent terms: is a large ribosomal subunit; part of cytosolic ribosome
Aspect: cellular component
Evidence codes: IEA electronic annotation

Genes annotated directly (1):
- CAGL0A03278g: part of, IEA
